Organism: Canis lupus familiaris
Source: Gene Ontology annotations
Aspect: biological process
Evidence codes: IBA biological aspect of ancestor; IEA electronic annotation

Genes annotated directly (2):
- SLC6A14 (solute carrier family 6 member 14): involved in, IBA; IEA
- SLC22A1 (solute carrier family 22 member 1): involved in, IEA

GO term: (R)-carnitine transmembrane transport
The process in which (R)-carnitine is transported across a membrane.
Identifier: GO:1902270
Parent terms: is a (R)-carnitine transport; is a carnitine transmembrane transport
